Organism: Rattus norvegicus
Source: Gene Ontology annotations
Aspect: molecular function
Evidence codes: IBA biological aspect of ancestor; IDA direct assay; IEA electronic annotation; ISO sequence orthology; ISS sequence or structural similarity

Genes annotated directly (23):
- Hsd17b10 (hydroxysteroid (17-beta) dehydrogenase 10): enables, IDA PMID:11023795
- Ldhb (lactate dehydrogenase B): enables, IDA PMID:17447164; IEA
- Cyb5r3 (cytochrome b5 reductase 3): enables, IDA PMID:14609324
- Bdh2 (3-hydroxybutyrate dehydrogenase 2): enables, ISO
- Ahcy (adenosylhomocysteinase): enables, IDA PMID:2910349; IEA; ISO
- Nudt6 (nudix hydrolase 6): enables, IBA
- Hsd3b1 (hydroxy-delta-5-steroid dehydrogenase, 3 beta- and steroid delta-isomerase 1): enables, IDA PMID:1955079
- Aldh1a1 (aldehyde dehydrogenase 1 family, member A1): enables, ISS PMID:12693930
- Mdh1 (malate dehydrogenase 1): enables, IDA PMID:17447164; ISO
- Hsd11b2 (hydroxysteroid 11-beta dehydrogenase 2): enables, IDA PMID:15761036
- Dld (dihydrolipoamide dehydrogenase): enables, IDA PMID:3753688
- Aldh5a1 (aldehyde dehydrogenase 5 family, member A1): enables, IDA PMID:12527414; IDA PMID:12871571; IDA PMID:7262085
- Hadha (hydroxyacyl-CoA dehydrogenase trifunctional multienzyme complex subunit alpha): enables, IDA PMID:1730633
- Parp1 (poly (ADP-ribose) polymerase 1): enables, IDA PMID:15857403; IDA PMID:16302026; IEA
- Ldha (lactate dehydrogenase A): enables, IDA PMID:17447164; IEA
- Grhpr (glyoxylate and hydroxypyruvate reductase): enables, IDA PMID:2689175; IEA
- Aldh9a1 (aldehyde dehydrogenase 9 family, member A1): enables, IDA PMID:10467734
- Sord (sorbitol dehydrogenase): enables, ISO
- Adh7 (alcohol dehydrogenase 7 (class IV), mu or sigma polypeptide): enables, IDA PMID:10829036
- Ctbp1 (C-terminal binding protein 1): enables, IDA PMID:19351597; IEA; ISO
- Adh4 (alcohol dehydrogenase 4 (class II), pi polypeptide): enables, ISO
- Hpgd (15-hydroxyprostaglandin dehydrogenase): enables, ISS; IEA; ISO
- Aldh1a7 (aldehyde dehydrogenase family 1, subfamily A7): enables, ISS PMID:12693930

Genes annotated directly: enables, IEA (44):
- AABR07028748.1
- AABR07071101.1
- AC110981.1
- Aox1 (aldehyde oxidase 1)
- Aox2 (aldehyde oxidase 2)
- Aox3 (aldehyde oxidase 3)
- Aox4 (aldehyde oxidase 4)
- Ctbp2 (C-terminal binding protein 2)
- ENSRNOG00000066746
- Gapdh (glyceraldehyde-3-phosphate dehydrogenase)
- Gapdhl10 (glyceraldehyde-3-phosphate dehydrogenase like 10)
- Gapdhl2 (glyceraldehyde-3-phosphate dehydrogenase like 2)
- Gapdhl3 (glyceraldehyde-3-phosphate dehydrogenase like 3)
- Gapdhl6 (glyceraldehyde-3-phosphate dehydrogenase like 6)
- Gapdhs (glyceraldehyde-3-phosphate dehydrogenase, spermatogenic)
- Glyr1 (glyoxylate reductase 1 homolog)
- Gpd1 (glycerol-3-phosphate dehydrogenase 1)
- Gpd1l (glycerol-3-phosphate dehydrogenase 1 like)
- Gpd1l2 (glycerol-3-phosphate dehydrogenase 1 like 2)
- Gpd1l3 (glycerol-3-phosphate dehydrogenase 1 like 3)
- Hibadh (3-hydroxyisobutyrate dehydrogenase)
- Idh1 (isocitrate dehydrogenase (NADP(+)) 1)
- Idh2 (isocitrate dehydrogenase (NADP(+)) 2)
- Idh3a (isocitrate dehydrogenase (NAD(+)) 3 catalytic subunit alpha)
- Idh3b (isocitrate dehydrogenase (NAD(+)) 3 non-catalytic subunit beta)
- Idh3g (isocitrate dehydrogenase (NAD(+)) 3 non-catalytic subunit gamma)
- Ldhal6b (lactate dehydrogenase A-like 6B)
- Ldhc (lactate dehydrogenase C)
- LOC108352348
- LOC120096209 (glyceraldehyde-3-phosphate dehydrogenase-like)
- LOC120101714 (glyceraldehyde-3-phosphate dehydrogenase-like)
- LOC134480667 (glyceraldehyde-3-phosphate dehydrogenase-like)
- LOC134480898 (glyceraldehyde-3-phosphate dehydrogenase-like)
- LOC134483923 (glyceraldehyde-3-phosphate dehydrogenase-like)
- Me1 (malic enzyme 1)
- Me2 (malic enzyme 2)
- Me3 (malic enzyme 3)
- Mir100hgl (Mir100 Mirlet7a-2 Mir125b-1 cluster host gene like)
- Ndufs2 (NADH:ubiquinone oxidoreductase core subunit S2)
- Ndufv1 (NADH:ubiquinone oxidoreductase core subunit V1)
- Phgdh (phosphoglycerate dehydrogenase)
- Sirt2 (sirtuin 2)
- Sirt4 (sirtuin 4)
- Ugdh (UDP-glucose 6-dehydrogenase)

Further genes annotated to more specific terms (17):
Sirt1, Ehhadh, Glud1, Sirt3, Parp14, Aifm1, Aldh2, Sirt5, Qdpr, Uxs1, Sirt6, Hadh, Hsd17b8, Rnls, Sirt7, Cryl1, Aldh1a3

GO term: NAD binding
Binding to nicotinamide adenine dinucleotide, a coenzyme involved in many redox and biosynthetic reactions; binding may be to either the oxidized form, NAD+, or the reduced form, NADH.
Identifier: GO:0051287
Synonyms: nicotinamide adenine dinucleotide binding
Parent terms: is a adenyl nucleotide binding
Child terms with annotated genes: NAD+ binding (18); NADH binding (5)
